Organism: Homo sapiens
Source: ChEA3 tissue library, cervix
Content: genes co-expressed with the factor in samples of this tissue

Co-expressed genes (300):
CNOT11, RDH14, AAGAB, VDAC2, PPP1CC, KLHL12, ING2, CCNB3, IGLV5-52, WDCP, PPA1, DHX32, AC021106.1, MACIR, RPL4, RP11-244H3.4, ETFA, MRPL45, PLEKHA8P1, RP4-657E11.10, MRPS27, EEF1G, CCDC110, EIF2A, SLC25A15,
FCF1P2, INTS14, BTRC, MSL3B, RP11-26J3.4, CHCHD4, ARMC2, STARD7, GLO1, LSM12P1, MRPL10, UNG, RPS24, TVP23C-CDRT4, ZW10, UTP18, FAM241B, SMS, NUP93, GAPDH, UPRT, CDCA7L, GTF3A, AGPAT5, PHKA1,
RPL5, TADA1, EIPR1, HMGN4, ULBP3, COMMD7, CCT7, UBE2FP1, HIBADH, MTFR1, PAICS, RMI2, PIERCE2, AL022067.1, MCU, MAP6D1, RP11-572P18.1, COQ3, RP11-111K18.1, NAE1, RAET1K, SMKR1, RPS4X, TMEM183A, NOL11,
KCMF1, RP5-1022E24.6, PGBD1, JADE3, PRPS2, RTF1, AC006449.1, AC006449.2, DHX40P1, PEX7, DIMT1, TOMM70, CCDC43, PWP1, KLHL23, TFG, MTERF3, FTH1P15, SRPK1, SRGAP2D, PPP2R5A, KDM1A, CHD1L, TEX36, EEF1A1,
LRRC46, PRMT5, PPP1R11, RP11-507K13.6, MRPS18B, ASB13, KCNJ5-AS1, RPLP0, BTBD1, RPP40, IL22RA1, AC004967.7, CUL1, CTD-3199J23.6, ATP23, FTSJ3, RAD51, OSBP, TMEM164, TRUB1, RAC1, IMMT, GNPAT, OR1F1, LINC01556,
TTC12, INTS13, STOX1, LDHA, ABCF2, XK, SMAP1, CCT8, SERPINB6, PEX19, NUDT21, PCBD1, PDIK1L, INTS15, USP39, RPSA, PET117, RPL7A, KB-1027C11.4, PARS2, ILF2, RDX, DLAT, C1QBP, COX5A,
PARD6A, SNX25P1, DEPDC7, RHPN2, KARS1, KCTD9, ARHGAP19, TMLHE, PPM1G, RPS3, PEX11B, MRPL3, EIF2S2, LSM14A, UBE2G1, AMACR, NKAIN1, DUS4L, RCOR2, EIF2AK1, ACTR8, AK3P3, SPIRE1, ZNF890P, PRPS1,
MAGEF1, EFL1, ELP5, C10orf88, ASB7, COPZ1, C1QL3, DCLRE1B, COPRS, ZFP91, GOT2, BFAR, UBE2Q1, STRAP, DDX1, TIMCC, RFC3, CCNB2, CEP170P1, ALX1, LRRC42, ALKBH5, FBXO28, MED14, SLK,
DESI2, PTPRR, MATCAP2, AK8, RNF5, SFXN4, TMEM106C, RPS2P5, COMMD3-BMI1, VN1R81P, SLC35G1, ANKRD34A, ZNF77, PPIL1, ADIPOR2, XPNPEP1, CENPH, ACTR5, NARS1, RPAP3, ZNF497, PRSS16, RP11-187C18.3, OCRL, CAPRIN1,
EIF3D, CCT4, SP1, LMAN2L, DCTD, ZBTB14, LRRC8D, GART, DUSP5P1, RP11-415I12.2, ELL3, CEBPG, HPS3, PREB, GAPDHP62, POC5, MKRN2, CLNS1A, GNL3LP1, STX5, GARS1, GSPT1, RPRD1A, RP11-111H13.1, PLAC1,
MTNAP1, THAP11, NUSAP1, FGFBP3, GLE1, METAP2, RP4-800G7.1, TSEN15, ZSCAN21, TMIE, EIF3FP3, PARP2, RASGEF1C, VCF1, RP11-61N20.3, BUB1B, DUSP12, UQCRC2, SERPINF2, FAM24B, UBE2T, ZNF823, CDC7, RP11-228M15.1, SPIN2B,
FGF19, CS, DMRTA1, LYSMD1, ISOC1, AATF, GOLPH3L, PLA2G12AP1, PACC1, PGAM1, PPME1, RAMACL, HPCAL4, FECH, FAAHP1, PARN, GRSF1, RHOT1, RP11-56M3.1, USP7, TAF5, WASF1, HMGA1P8, PSPHP1, FKBPL

Transcription factor: HMG20A (high mobility group 20A)
